Organism: Homo sapiens
Source: DIANA-TarBase v9 (part 3 of 5)

Targets supported by HITS-CLIP, Microarrays, qCLASH, continued:
- BHLHE40 (basic helix-loop-helix family member e40)
- HIBADH (3-hydroxyisobutyrate dehydrogenase)
- TRAPPC8 (trafficking protein particle complex subunit 8)
- IGFBP3 (insulin like growth factor binding protein 3)
- SMC4 (structural maintenance of chromosomes 4)
- XPO5 (exportin 5)
- RGPD5 (RANBP2 like and GRIP domain containing 5)

Targets supported by HITS-CLIP, PAR-CLIP (1461):
AARS1, AATF, ABCB6, ABCC5, ABHD5, ABHD8, ACADSB, ACBD3, ACSL3, ACSL5, ADAR, ADCY5, ADCY6, ADCY9, ADGRA2, ADGRF5, ADGRG1, ADGRL1, ADIPOR2, ADNP2, ADRA1B, AFF1, AFF4, AFTPH, AGPAT3,
AGTRAP, AHDC1, AHNAK, AIP, AJAP1, AKAP13, AKR1A1, ALB, ALDH3A2, ALDH6A1, ALDH9A1, ALG9, ALPK3, AMIGO1, AMMECR1L, AMOTL1, ANKHD1-EIF4EBP3, ANKRA2, ANKRD10, ANKRD11, ANKRD13D, ANKRD9, ANXA2, ANXA6, AP1B1,
AP1G1, AP1M1, AP3M1, AP5B1, APAF1, APEX2, APH1B, APLN, APPBP2, ARF3, ARFGEF3, ARFIP2, ARFRP1, ARGLU1, ARHGAP1, ARHGAP17, ARHGAP21, ARHGAP29, ARHGAP30, ARHGAP35, ARHGEF10, ARHGEF18, ARHGEF6, ARID1A, ARK2N,
ARMCX2, ARMCX6, ARMH3, ARV1, ASB7, ASIC1, ASS1, ASTN2, ATAD2, ATAT1, ATF1, ATF7IP, ATG12, ATG2A, ATG4A, ATIC, ATMIN, ATP13A1, ATP2B4, ATP5F1A, ATP6V0B, ATP6V0E2, ATP6V1A, ATP6V1F, ATP6V1H,
ATP8B1, ATXN1L, ATXN2, B3GAT3, B4GALNT3, B4GALNT4, B4GALT3, BABAM2, BACE2, BAG3, BAG4, BAHCC1, BAHD1, BAMBI, BCL2L2, BCL9L, BCORL1, BEND3, BFAR, BHLHE22, BHLHE41, BICD1, BIVM-ERCC5, BLTP1, BLZF1,
BMI1, BORA, BPNT1, BPNT2, BRD4, BRMS1, BRPF1, BRWD1, BSDC1, BTBD10, BTBD3, BTBD7, BTBD9, BTF3L4, BTN3A2, BUB3, BUD23, C19orf12, C19orf47, C1orf21, C22orf39, C2CD2, C5orf15, C5orf24, C6orf62,
CA8, CABIN1, CACNA1G, CACNA1H, CACNA2D2, CACNA2D3, CACNB1, CACNB2, CALB2, CALCOCO2, CALM2, CANT1, CAP1, CASKIN2, CASP1, CASZ1, CBFA2T3, CBLL1, CBX3, CBX5, CCDC117, CCDC47, CCDC57, CCDC97, CCNB1IP1,
CCND2, CCNE2, CCNJ, CCT5, CCT6A, CD99L2, CDC40, CDC42BPG, CDC42EP2, CDC42SE1, CDH2, CDK18, CDK2AP1, CDKN2AIP, CDR2L, CECR2, CELF1, CELSR2, CELSR3, CEMIP2, CENPP, CEP131, CEP192, CEP85L, CERS6,
CFAP45, CFLAR, CGREF1, CHD5, CHD7, CHD8, CHMP1A, CHMP2B, CHRM3, CHRNA10, CHRNB1, CHSY1, CHTOP, CIAO3, CIART, CIDEB, CILK1, CISH, CIT, CIZ1, CKB, CLCC1, CLIP2, CLMN, CLN3,
CLP1, CLSTN3, CLTB, CLU, CMC4, CMIP, CNBP, CNKSR3, CNNM2, CNNM3, CNOT10, CNOT6, CNOT6L, CNP, CNPPD1, COL1A1, COL1A2, COMMD2, COPB2, COPS4, COQ5, CORO7, CPEB3, CPNE1, CPSF2,
CREB1, CREB3L1, CREBRF, CRLF3, CSK, CSPG5, CSTF1, CTCF, CTDSPL, CTNNB1, CTNNBIP1, CTNND1, CTNS, CTSC, CTSF, CUL7, CUTA, CX3CL1, CYB5D1, CYB5R1, CYFIP1, CYP7B1, DAG1, DAGLA, DAPK3,
DAZAP2, DCAF1, DCAF15, DCAF8, DCAKD, DCLK1, DCTN4, DCUN1D3, DDAH2, DDB1, DDIT4, DDOST, DDR1, DDR2, DDX24, DDX42, DDX56, DDX6, DENND1B, DENND2B, DENND2D, DHRS13, DHX16, DHX30, DICER1,
DIDO1, DIPK1B, DLC1, DLG3, DLG5, DLST, DMTF1, DMXL1, DNAJB11, DNAJC13, DNAJC24, DNASE1L1, DNMT3B, DOCK3, DOCK6, DOK4, DRAM2, DROSHA, DSTYK, DUSP14, DUSP2, DUSP8, DYRK1A, DYRK1B, E2F4,
ECD, ECHS1, EDARADD, EED, EFTUD2, EHD2, EHMT2, EIF1AY, EIF2AK1, EIF2S1, EIF2S2, EIF3D, EIF4ENIF1, ELAVL1, ELF1, ELF2, ELF4, ELK1, ELK4, ELP2, EMC10, EMP2, EN2, ENPP4, ENSG00000260272,
ENSG00000270299, ENSG00000283765, ENSG00000284292, ENTPD2, EP400, EPC1, EPCAM, EPHA1, EPPK1, EPS8L2, ERAP1, ERBB2, ERC1, ERCC4, ERGIC1, ESRP2, ETF1, ETV3, EXT2, EXTL3, EYA3, EZH1, FADD, FADS1, FAM117B,
FAM120C, FAM135A, FAM168A, FAM168B, FAM174A, FAM177A1, FAM193B, FAM217B, FAM222B, FAM234A, FARP1, FAT1, FBN2, FBXL16, FBXL18, FBXO30, FBXO34, FBXO40, FBXO41, FBXW11, FBXW2, FBXW7, FH, FHIP1A, FHIP2B,
FICD, FITM1, FKBP3, FKBP9, FLCN, FLOT2, FLT4, FLVCR1, FNBP4, FNDC3A, FNIP2, FOXA1, FOXO1, FOXP2, FOXRED1, FREM2, FRMD8, FRS2, FSD1, FTSJ3, FUT4, FXR1, FXR2, FZD4, FZD5,
FZD8, GAA, GALNT13, GALNT14, GANAB, GARRE1, GART, GATA6, GATAD2B, GBA1, GCNT4, GDE1, GFOD1, GGA2, GGA3, GID8, GLIS2, GMPPB, GNA11, GNB1, GNPDA1, GOLGA4, GOPC, GORASP1, GPAA1,
GPANK1, GPD1, GPN2, GPR180, GPR27, GPR3, GPR83, GPRC5A, GPRC5C, GPRIN3, GRAMD1A, GREB1L, GRHL2, GRIN2B, GRINA, GRK6, GRM4, GTPBP1, GTPBP3, H2AC15, H2AC4, H2BC10, H2BC12L, H3C15, H4C8,
HADH, HADHA, HCN3, HDAC3, HDHD5, HDIP1, HDLBP, HEATR5A, HEATR5B, HEATR6, HELZ, HERC1, HIC2, HID1, HIP1R, HIPK1, HIVEP2, HIVEP3, HK1, HLA-B, HLA-C, HMG20A, HMGCS1, HMGXB3, HMGXB4,
HMOX2, HNRNPR, HNRNPUL1, HOMER1, HOXA3, HPS5, HS6ST3, HSD17B12, HSDL1, HSPA2, HSPB6, HTR7, HUWE1, HYCC2, IBTK, ID3, IFFO2, IFI16, IFI30, IFT140, IFT74, IGF2, IGFBP6, IGFBP7, IKZF3,
IKZF5, IL17RA, IL6R, ILF2, ILF3, INCENP, ING2, INO80D, INPP5B, INPP5J, INSIG1, INTU, IPO5, IRF2BP1, IRF2BPL, ISCU, IST1, ISYNA1, ITGB1BP1, ITM2B, ITPR1, IVNS1ABP, JADE2, JAG2, JAK1,
JAKMIP2, JMY, KANSL1, KARS1, KAT2A, KAT6A, KATNBL1, KATNIP, KBTBD6, KCNJ2, KCNK1, KCNK5, KCTD20, KDM6B, KDM7A, KGD4, KHDC4, KHNYN, KIAA0232, KIAA0319, KIAA0319L, KIF18B, KIF1A, KIF21B, KIF5A,
KIFBP, KLF11, KLF5, KLHDC3, KLHL2, KLHL36, KLHL42, KLK6, KMT2A, KXD1, L3MBTL2, LAMB2, LAPTM5, LARGE2, LARP1B, LARP4B, LARS1, LATS1, LATS2, LBR, LCP1, LDHA, LGALS3BP, LIG1, LIMK2,
LIMS1, LITAF, LMNB2, LONP1, LONRF1, LOXL2, LPAR1, LPAR2, LPAR3, LPCAT1, LPL, LRCH3, LRFN3, LRFN4, LRP1, LRP10, LRP8, LRRC41, LRRC7, LRRC8B, LRRC8D, LRRFIP1, LRRFIP2, LTBP1, LTBP4,
LY6E, LYN, LYPD3, LZTR1, M6PR, MAB21L1, MACROH2A1, MADD, MAFG, MAGEF1, MAGT1, MAN1A2, MAN2B2, MAN2C1, MANBAL, MANF, MAP3K21, MAP3K5, MAP4K3, MAPK7, MAPK8, MAPKAP1, MARCHF5, MARCHF7, MAST3,
MATCAP1, MAVS, MBD5, MBD6, MBNL3, MBTPS2, MCCC1, MCM2, MCM6, MCM8, MCMBP, MCRIP1, MDC1, MDH2, MDM4, MEA1, MED14, MED24, MED26, MED28, MEF2D, MEGF8, MEGF9, MEOX2, METAP1,
METTL8, MEX3A, MFF, MFSD6, MGA, MGAT1, MICB, MICU1, MID1, MIDEAS, MIEF1, MKNK1, MLC1, MMGT1, MOGS, MON1A, MON2, MORC2, MOSPD3, MPC2, MPHOSPH9, MRFAP1L1, MRGBP, MROH1, MRPL13,
MRPS30, MRTFB, MSH6, MTDH, MTF1, MTF2, MTFR1, MTFR1L, MTMR1, MTMR11, MTMR3, MYL12B, MYO18A, MYO1D, MYO9B, MYPOP, N4BP2, NAA16, NAA60, NAA80, NAGS, NAIF1, NAPA, NAPB, NAV1,
NBR1, NCKAP1, NCKAP5L, NCOA2, NCOA3, NCOA4, NCOA6, NDRG1, NDST1, NDST2, NDUFA8, NDUFAF3, NDUFB9, NDUFS1, NDUFS8, NEURL1B, NFATC2, NFATC3, NFE2L3, NFIC, NFIX, NGRN, NHEJ1, NHERF1, NIN,
NIPA2, NIPAL3, NKRF, NLRP2, NOMO2, NOP2, NOP56, NOSIP, NOTCH1, NOTCH4, NPHP4, NR2C2, NR2F1, NR2F2, NR3C2, NR4A1, NRAS, NRDE2, NRIP1, NSD3, NSF, NSUN5, NTN1, NTSR1, NUDCD3,
NUDT22, NUDT3, NUMB, NUP153, NUP62, NXPH4, OAS3, OAZ2, OBI1, OCRL, OLFM2, OLR1, OPALIN, ORMDL3, OSBPL2, OSR2, OTX1, P3H3, P3H4, PABIR2, PABPN1, PACC1, PAF1, PAICS, PAK4,
PANK1, PANX2, PAPOLA, PAQR3, PAQR6, PARM1, PARP9, PAXIP1, PBRM1, PBXIP1, PC, PCBP2, PCDH1, PCDHA10, PCDHA11, PCDHA5, PCDHA9, PCDHGA12, PCGF3, PCNA, PCNX2, PDAP1, PDCD7, PDE12, PDE4DIP,
PDIK1L, PDK3, PDPK1, PDS5B, PDZRN3, PEBP1, PELP1, PEPD, PER1, PER2, PEX16, PEX19, PFAS, PFKM, PFN2, PGK1, PGM2L1, PGM3, PHACTR4, PHB1, PHB2, PHC2, PHF1, PHF12, PHF13,
PHF2, PHF20, PHF5A, PHF8, PHKB, PHLPP1, PHTF2, PI15, PI4KB, PIAS1, PIAS4, PIGM, PIGQ, PIGS, PIGT, PIK3C2B, PIK3R1, PIK3R5, PINK1, PIP5K1B, PIP5K1C, PITPNM2, PJA2, PKM, PLA2G6,
PLAG1, PLAGL2, PLCG1, PLEKHA1, PLEKHA2, PLEKHG5, PLEKHH1, PLEKHJ1, PLEKHM1, PLEKHM3, PLOD2, PLPPR2, PLS3, PLXNB2, PMEPA1, PMPCB, POGZ, POLD1, POLD2, POLG, POLR1B, POLR2B, POLR2D, POLR2G, POLRMT,
POM121C, POMGNT2, POMK, POSTN, PPARA, PPAT, PPFIA1, PPFIBP2, PPIB, PPIL4, PPM1A, PPM1E, PPP1CC, PPP1R15B, PPP1R16B, PPP2R2A, PPP2R5E, PPP4C, PPP6R1, PPP6R3, PRAG1, PRDM2, PRDX2, PRDX4, PREX1,
PRKAB2, PRKCSH, PRKD3, PRKG1, PRMT2, PRMT2IP, PROSER1, PRPF31, PRR12, PRR3, PRRC1, PSEN2, PSMA5, PSMA7, PSMB2, PSMB7, PTDSS2, PTGES3, PTGIS, PTK2B, PTP4A2, PTPN3, PTPN4, PTPRA, PTPRG,
PTPRK, PUM2, PWWP2A, PXDC1, PXK, PYGO1, QKI, RAB11FIP1, RAB23, RAB31, RAB3A, RAB7A, RAB8B, RABGAP1, RAD21, RAD54L2, RADIL, RAI1, RALGPS2, RANBP3, RAP1A, RAP1GAP2, RARG, RASGEF1B, RASL10B,
RASSF5, RBBP4, RBBP7, RBL1, RBM10, RBM12, RBM15B, RBM24, RBM33, RBM4, RBM47, RBSN, RBX1, RCHY1, RDH11, RDH13, REEP5, RELN, REPIN1, RERE, RETREG2, RETREG3, REV1, RFX1, RFX7,
RFXANK, RGS3, RGS5, RHBDF2, RHOBTB2, RHOU, RIMS3, RINT1, RIPK2, RNF114, RNF122, RNF125, RNF139, RNF157, RNF19A, RNF207, RNF220, RNF31, RNF40, RNF44, RNF8, RNH1, RNPEP, RORA, RPL23,
RPL36, RPL7L1, RPN1, RPP25L, RPS14, RPS5, RPS6KA5, RRAGD, RREB1, RRP1B, RSAD1, RTL10, RTL8C, RUBCN, RUNX1T1, RUSF1, RXRA, RYBP, S100A5, SAC3D1, SALL1, SALL2, SAP18, SCAF11, SCAF8,
SCAMP1, SCAP, SCLT1, SCMH1, SCN8A, SCNM1, SCYL1, SCYL3, SDC3, SDF4, SDSL, SEC14L1, SEC16A, SEC23A, SEC23B, SEC31A, SEC63, SEH1L, SEMA5A, SEMA6A, SEMA6B, SEMA6D, SENP1, SENP3, SENP5,
SEPHS2, SEPTIN3, SERF2, SERINC2, SERINC5, SERTAD4, SESN3, SETD1A, SETD5, SF3B4, SF3B5, SFT2D3, SFXN3, SFXN5, SGK3, SGMS1, SH2D2A, SH3BP2, SH3BP4, SH3TC1, SHANK2, SHANK3, SHMT2, SHROOM3, SIK2,
SIK3, SIN3A, SIPA1L1, SIPA1L2, SIRPA, SKIC2, SKIDA1, SLAMF7, SLC16A1, SLC16A2, SLC20A1, SLC22A23, SLC22A5, SLC25A11, SLC25A13, SLC25A17, SLC25A44, SLC25A5, SLC26A11, SLC30A8, SLC35A2, SLC35B1, SLC35F6, SLC38A10, SLC38A3,
SLC38A7, SLC38A9, SLC39A3, SLC41A3, SLC43A1, SLC43A2, SLC45A3, SLC45A4, SLC50A1, SLC66A1, SLC66A2, SLC6A6, SLC71A1, SLC7A11, SLC8A2, SLC9A7, SLITRK2, SLITRK5, SMAD2, SMAD4, SMAD6, SMARCC1, SMG7, SNAP29, SNAP47,
SNIP1, SNRNP200, SNRPD3, SNX11, SNX13, SNX14, SNX16, SNX25, SNX4, SOCS5, SOD1, SORL1, SOX5, SPARC, SPAST, SPATA13, SPATS2, SPEG, SPIN1, SPIN4, SPOP, SPPL2B, SPRED2, SPRY1, SPTAN1,
SPTBN1, SREBF1, SRF, SRRD, SRRM1, SRSF11, SRSF5, SSR2, SSR3, ST14, STAT1, STAT3, STIM1, STK11IP, STK33, STK38L, STK39, STRN3, STXBP2, SUFU, SUGP2, SULF2, SUOX, SUPT6H, SURF4,
SUSD6, SUZ12, SYMPK, SYN2, SYNE1, SYNE2, SYNGAP1, SYNRG, SYT4, TACC2, TAF5L, TANC1, TANGO6, TAOK1, TAP2, TAPT1, TASOR2, TBC1D10B, TBC1D24, TBCCD1, TBL1X, TBL1XR1, TBP, TBX2, TBX3,
TCEAL9, TCP11L2, TCTA, TCTN3, TEAD1, TECPR1, TECPR2, TEF, TENM2, TENT2, TENT4A, TEP1, TET1, TEX10, TEX2, TEX264, TFAP2C, TFCP2, TFE3, TFG, TGIF2, THAP12, THEM6, THOC5, THY1,
THYN1, TIGD6, TIMP1, TINAGL1, TIPARP, TLE3, TLE4, TMC6, TMCC1, TMED5, TMEM101, TMEM127, TMEM134, TMEM135, TMEM145, TMEM14A, TMEM154, TMEM167B, TMEM175, TMEM201, TMEM214, TMEM219, TMEM263, TMEM265, TMEM33,
TMEM35B, TMEM41B, TMEM59, TMEM63A, TMEM63B, TMEM9, TMEM94, TMPO, TMUB2, TNFAIP1, TNFRSF10B, TNK2, TNPO2, TNRC6B, TNRC6C, TNS2, TOB1, TOB2, TOE1, TOMM6, TONSL, TOR1AIP2, TOX4, TP53INP1, TPCN1,
TPD52L2, TPPP, TRA2A, TRABD, TRAF4, TRAF5, TRAF6, TRAK1, TRAM2, TRAPPC14, TRIM2, TRIM35, TRIM37, TRIM71, TRIP12, TRIP6, TRMT6, TRPC5, TRPM4, TRUB1, TSC1, TSC22D1, TSC22D3, TSEN34, TSFM,
TSKU, TSPAN1, TSPAN14, TSPAN4, TSPOAP1, TSR1, TTC33, TTI1, TTL, TTN, TTPAL, TUBG2, TUT1, TXLNA, TXNDC12, TXNL4B, UBA1, UBA52, UBAP2L, UBE2I, UBE3B, UBN1, UBQLN4, UBXN1, UCK2,
UCP2, ULK1, UMPS, UNC13A, UNC5B, URB2, URGCP, USB1, USF1, USF3, USP24, USP28, USP37, USP42, USP46, USP49, USP6NL, UTP6, VAPA, VASH1, VDAC3, VGF, VKORC1, VPS18, VPS53,
VPS72, VRK3, VSIR, VTI1A, VWA8, WASF1, WASF2, WASHC5, WASL, WBP1, WBP1L, WDCP, WDFY2, WDR13, WDR37, WDR46, WDR53, WDR7, WDR90, WDSUB1, WDTC1, WFS1, WRNIP1, WWTR1, XIAP,
YTHDF1, YTHDF3, YWHAB, ZBTB18, ZBTB20, ZBTB21, ZBTB34, ZBTB39, ZBTB40, ZBTB43, ZBTB47, ZBTB7A, ZC3H10, ZC3H6, ZC3H7A, ZCCHC8, ZDHHC13, ZDHHC3, ZDHHC7, ZER1, ZFAND6, ZFHX3, ZFHX4, ZFTA, ZFYVE26,
ZGPAT, ZKSCAN1, ZMIZ1, ZMIZ2, ZMYM2, ZMYND8, ZNF106, ZNF142, ZNF148, ZNF207, ZNF219, ZNF224, ZNF326, ZNF362, ZNF408, ZNF431, ZNF462, ZNF512B, ZNF516, ZNF518B, ZNF574, ZNF592, ZNF609, ZNF618, ZNF623,
ZNF639, ZNF652, ZNF687, ZNF710, ZNF771, ZNF776, ZNF777, ZNF844, ZNHIT6, ZNRF2, ZW10

Targets supported by HITS-CLIP, PAR-CLIP, RNA-Seq (67):
- WDR83OS (WD repeat domain 83 opposite strand)
- GATAD2A (GATA zinc finger domain containing 2A)
- NACC1 (nucleus accumbens associated 1)
- SLC2A1 (solute carrier family 2 member 1)
- TMEM164 (transmembrane protein 164)
- ZDHHC4 (zDHHC palmitoyltransferase 4)
- ACVR2A (activin A receptor type 2A)
- CIAPIN1 (cytokine induced apoptosis inhibitor 1)
- PHLDA3 (pleckstrin homology like domain family A member 3)
- IRX3 (iroquois homeobox 3)
- SREBF2 (sterol regulatory element binding transcription factor 2)
- SHISA5 (shisa family member 5)
- ERG28 (ergosterol biosynthesis 28 homolog)
- MAP4 (microtubule associated protein 4)
- MIDN (midnolin)
- PLAU (plasminogen activator, urokinase)
- CD151 (CD151 molecule (Raph blood group))
- QSOX1 (quiescin sulfhydryl oxidase 1)
- DPAGT1 (dolichyl-phosphate N-acetylglucosaminephosphotransferase 1)
- SLC19A1 (solute carrier family 19 member 1)
- POM121 (POM121 transmembrane nucleoporin)
- KLHL26 (kelch like family member 26)
- DOLPP1 (dolichyldiphosphatase 1)
- CYB561 (cytochrome b561)
- PDCD4 (programmed cell death 4)
- NPTN (neuroplastin)
- CSRNP1 (cysteine and serine rich nuclear protein 1)
- LUZP1 (leucine zipper protein 1)
- SUN2 (Sad1 and UNC84 domain containing 2)
- STK40 (serine/threonine kinase 40)
- COPS7A (COP9 signalosome subunit 7A)
- IPPK (inositol-pentakisphosphate 2-kinase)
- ISOC1 (isochorismatase domain containing 1)
- PLBD2 (phospholipase B domain containing 2)
- PSKH1 (protein serine kinase H1)
- EEIG1 (estrogen-induced osteoclastogenesis regulator 1)
- SLC20A2 (solute carrier family 20 member 2)
- KLHL18 (kelch like family member 18)
- UBFD1 (ubiquitin family domain containing 1)
- NOTCH3 (notch receptor 3)
- ATG13 (autophagy related 13)
- LAMA5 (laminin subunit alpha 5)
- IP6K1 (inositol hexakisphosphate kinase 1)
- PHLPP2 (PH domain and leucine rich repeat protein phosphatase 2)
- SLC39A1 (solute carrier family 39 member 1)
- MAFK (MAF bZIP transcription factor K)
- DUSP12 (dual specificity phosphatase 12)
- SLC9A1 (solute carrier family 9 member A1)
- NICOL1 (NELL2 interacting cell ontogeny regulator 1)
- BRPF3 (bromodomain and PHD finger containing 3)
- PITPNM3 (PITPNM family member 3)
- FCF1 (FCF1 rRNA-processing protein)
- ZDHHC16 (zDHHC palmitoyltransferase 16)
- PAQR5 (progestin and adipoQ receptor family member 5)
- PSMD7 (proteasome 26S subunit, non-ATPase 7)
- TACC1 (transforming acidic coiled-coil containing protein 1)
- GPAT4 (glycerol-3-phosphate acyltransferase 4)
- CERK (ceramide kinase)
- MAPK3 (mitogen-activated protein kinase 3)
- C8orf58 (chromosome 8 open reading frame 58)
- NCLN (nicalin)
- ARAF (A-Raf proto-oncogene, serine/threonine kinase)
- CSNK1G2 (casein kinase 1 gamma 2)
- HAUS2 (HAUS augmin like complex subunit 2)
- NCKIPSD (NCK interacting protein with SH3 domain)
- MAPK1IP1L (mitogen-activated protein kinase 1 interacting protein 1 like)
- CSF1 (colony stimulating factor 1)

Targets supported by HITS-CLIP, PAR-CLIP, RNA-Seq, pSILAC (19):
XPOT, EFNB2, SNX12, PCMT1, NUP50, HSPBP1, COPS7B, LARP1, UBE4A, SRPRB, SFXN1, ASNS, PTGS2, PTPRJ, DCAF7, ELOVL5, TMEM87A, SEC61A1, CLUH

Targets supported by HITS-CLIP, PAR-CLIP, RNA-Seq, pSILAC, qCLASH (21):
SSU72, NUP160, TNPO3, SCAMP3, MARS1, IGF2R, VMA21, NOTCH2, SLC16A3, POFUT1, CDC23, LMF2, HSPA1B, MAIP1, SLC3A2, ABCF2, PPT1, MRPL3, PSMD11, TPM3, AUP1

Targets supported by HITS-CLIP, PAR-CLIP, RNA-Seq, qCLASH (55):
ATXN7L3B, FAM199X, FAM171A1, TIMM22, AURKAIP1, EMD, CARM1, ABI2, CYP26B1, RNF138, COP1, SEL1L3, PERP, KLC2, FEM1A, RAPGEF2, STT3B, NRP2, ICMT, REXO1, COX10, FOXK1, PPP2R1B, MMD, CLCN5,
RAB1B, LSM11, TRPC4AP, SMG5, CARD10, CBX6, XPO6, ABL2, CD320, TGOLN2, TCF3, PLA2G15, GET4, SLC75A1, UBE2K, AVL9, ISG20L2, POLR2L, MTCH2, SESN2, CC2D1B, PIEZO1, PIP4K2C, PLXNA1, PTTG1IP,
NCS1, STK35, TMEM259, MCFD2, CRIM1

Targets supported by HITS-CLIP, PAR-CLIP, Western Blot (2):
- BBC3 (BCL2 binding component 3)
- CDKN1A (cyclin dependent kinase inhibitor 1A)

Targets supported by HITS-CLIP, PAR-CLIP, Western Blot, qCLASH (1):
- BCL2 (BCL2 apoptosis regulator)

Targets supported by HITS-CLIP, PAR-CLIP, pSILAC (61):
ACTG1 ALDH2 AP2B1 AP2M1 APP ARPC5L ATP6V1E1 BMS1 CDK5RAP1 CHP1 CIB1 CLASP1 CNPY3 COMT DAP3 DNAJA4 DOCK5 EIF3H EIF4G3 ELAC2 ELP3 FASTKD2 FASTKD4 GEMIN4 GRB2
GTF3C2 GTF3C3 HSPA1A INF2 KIF23 LAMTOR4 MDN1 MRFAP1 MRPS23 MTHFD2 OGDH PACSIN3 PDHX PDPR PEDS1 PHLDB2 PSME4 RMDN1 RPRD2 SEC24A SLC30A1 SLC39A14 SLC7A1 STAU1 STEAP3
SYF2 TFPI TRIM32 TRMT1 TSPAN3 TTC17 UGT8 USP9X VAMP8 WDR43 XPO1

Targets supported by HITS-CLIP, PAR-CLIP, pSILAC, qCLASH (39):
- ABCF1 (ATP binding cassette subfamily F member 1)
- ACP2 (acid phosphatase 2, lysosomal)
- AFG3L2 (AFG3 like matrix AAA peptidase subunit 2)
- BAG6 (BAG cochaperone 6)
- BTF3 (basic transcription factor 3)
- DDX3Y (DEAD-box helicase 3 Y-linked)
- DDX41 (DEAD-box helicase 41)
- DHX36 (DEAH-box helicase 36)
- DHX37 (DEAH-box helicase 37)
- EDC4 (enhancer of mRNA decapping 4)
- EEF2 (eukaryotic translation elongation factor 2)
- EIF3CL (eukaryotic translation initiation factor 3 subunit C like)
- EIF3M (eukaryotic translation initiation factor 3 subunit M)
- EIF4B (eukaryotic translation initiation factor 4B)
- EIF4G1 (eukaryotic translation initiation factor 4 gamma 1)
- HARS2 (histidyl-tRNA synthetase 2, mitochondrial)
- KDM2A (lysine demethylase 2A)
- LAMTOR1 (late endosomal/lysosomal adaptor, MAPK and MTOR activator 1)
- LMAN2L (lectin, mannose binding 2 like)
- LSG1 (large 60S subunit nuclear export GTPase 1)
- NOC4L (nucleolar complex associated 4 homolog)
- NOL11 (nucleolar protein 11)
- PEDS1-UBE2V1 (PEDS1-UBE2V1 readthrough)
- PLAUR (plasminogen activator, urokinase receptor)
- POLR1C (RNA polymerase I and III subunit C)
- POLR3A (RNA polymerase III subunit A)
- PPP2R5C (protein phosphatase 2 regulatory subunit B'gamma)
- RAB12 (RAB12, member RAS oncogene family)
- RPL14 (ribosomal protein L14)
- RPL5 (ribosomal protein L5)
- RPLP1 (ribosomal protein lateral stalk subunit P1)
- RPS2 (ribosomal protein S2)
- RPS6 (ribosomal protein S6)
- SCAF4 (SR-related CTD associated factor 4)
- SERBP1 (SERPINE1 mRNA binding protein 1)
- SNX6 (sorting nexin 6)
- STXBP3 (syntaxin binding protein 3)
- TBL3 (transducin beta like 3)
- YIPF4 (Yip1 domain family member 4)

Targets supported by HITS-CLIP, PAR-CLIP, qCLASH (717):
ABCB10 ABCC10 ABCC3 ABL1 ABR ACACA ACBD6 ACOX1 ACSS2 ACTN1 ACTN4 ACTR3 ACVR1B ACVR2B ADGRA3 ADH5 ADK ADNP AGAP1 AGFG1 AGO2 AGO3 AGO4 AGPAT2 AGPAT5
AHSA1 AJUBA AKAP10 ALAS1 ALDH1A3 ALG13 AMACR AMFR AMOTL2 ANKFY1 ANKRD40 ANP32E AP2S1 APEH APMAP ARCN1 ARHGAP23 ARHGAP32 ARHGEF12 ARID1B ARID2 ARID5B ARL3 ARL4D ARL8A
ARNT ARPC5 ARRDC3 ASB1 ASB3 ATAD2B ATE1 ATL3 ATP11A ATP11C ATP1A1 ATP1B1 ATP2A2 ATP2C1 ATP5F1B ATP5MC3 ATP6AP1 ATP6V0E1 ATRN AXIN2 B4GALT5 BAZ2A BCAP31 BCL7A BICD2
BLMH BLTP2 BLTP3A BNIP3 BPTF BRK1 BTG2 C11orf68 C2CD3 C2orf68 CACUL1 CAD CALM3 CAMSAP1 CAMTA2 CAND1 CAPZA1 CARMIL1 CARNMT1 CASC3 CAST CBX2 CBX4 CCAR1 CCAR2
CCDC167 CCDC50 CCDC6 CCNT1 CCT3 CCT4 CD47 CDAN1 CDC25B CDC42BPB CDK12 CDK13 CDT1 CEBPB CEP89 CERT1 CHD2 CHD3 CHD4 CHERP CHM CHMP4B CIAO1 CIC CLEC16A
CLSTN1 CMTM4 CNIH1 CNNM4 COASY COL4A1 COL4A2 COL4A5 COL6A1 COPA COPB1 COPE COPG1 COPG2 COTL1 COX15 COX5A CPD CPEB2 CPS1 CPSF6 CREBBP CRKL CRNKL1 CSNK1A1
CSNK1D CTSA CTTNBP2 CUX1 CWF19L1 CXCL5 CYP51A1 DCAF10 DCAF12 DCAF5 DCTN2 DCTN5 DCUN1D1 DDI2 DDX1 DDX5 DDX52 DECR1 DENND11 DENND4B DGCR2 DHCR24 DHX40 DHX9 DIAPH1
DIP2B DIP2C DMPK DMXL2 DPH2 DPP3 DPY19L4 DPYSL2 DRD4 DVL3 DYNC1H1 DYNLL2 E2F3 E2F5 ECH1 EFNA1 EFR3A EGLN2 EHMT1 EIF2B4 EIF4A2 EIF4G2 EIF6 ELL EMC1
EMC7 EMG1 EML6 ENDOV ENSG00000250644 ENSG00000254692 ENSG00000286235 ENTR1 EP300 EPG5 EPM2AIP1 EPRS1 ERGIC3 ERH ESRP1 ESRRA ESYT1 ETFA ETNK1 EVI5 EXT1 FAM120A FANCA FARSA FBXL20
FBXO21 FBXO3 FEM1B FHIP2A FHOD1 FKBP10 FLNA FLNC FMR1 FNBP1L FNIP1 FSTL1 GATAD1 GATC GCC2 GCN1 GIGYF1 GIT1 GLO1 GMPS GNA12 GNAI2 GNAL GNAQ GNAS
GNL3 GOLGA1 GOLGA2 GOLGA3 GOLIM4 GOLT1B GORASP2 GOSR1 GOT1 GPATCH3 GPATCH8 GPR176 GRK2 GRSF1 GSK3B GSTP1 GTPBP10 GUCD1 H2AC12 H2AC14 H2AZ2 H2BC4 H2BC5 H2BC9 HACD3
HCFC1 HDAC1 HDAC7 HECTD1 HEG1 HELB HELZ2 HERC2 HERPUD1 HEXA HIPK2 HNRNPA3 HNRNPLL HS2ST1 HSDL2 HSPA8 HSPB1 HSPE1-MOB4 HSPG2 HTT IFT70B IGFBP2 IGHMBP2 IGSF3 IGSF8
INSR INTS1 INTS4 IPO9 IRAK1 IRF2BP2 IRS1 IRS2 ITGB5 ITM2C ITPR3 ITPRID2 JAGN1 JARID2 JMJD4 JPT2 KANSL2 KCNK6 KDM5B KIAA1549 KIF13A KLF10 KMT2B KMT2C KMT2D
KPNA4 KPNA6 KPNB1 LAMP1 LEMD3 LETM1 LMBR1L LMTK2 LOC112694756 LOC128125822 LPGAT1 LRIG2 LRP12 LRRC1 LRRC47 LRRC57 LRRC59 LRRK1 LTBP3 LTBR LTN1 LYSMD1 MAGI3 MAN2A2 MAP1B
MAP3K11 MAP3K9 MARCHF6 MARF1 MAT2A MBD2 MBOAT7 MCL1 MCOLN1 MCTP1 MDH1 MDM2 MED1 MED12 MED13L MED25 MESD MFSD1 MGAT2 MGAT4B MIA2 MICAL2 MICALL1 MKRN1 MLEC
MLLT6 MLXIP MMP14 MMP15 MNT MOB1A MON1B MOV10 MPHOSPH8 MPI MPRIP MRC2 MSL1 MSL2 MT-CO1 MTCL1 MTCL2 MTMR4 MTSS2 MYB MYCBP2 MYD88 MYO19 MYO1C MYO5A
NAA50 NADK2 NAV2 NBEAL2 NEO1 NFIA NHLRC2 NHSL3 NIPSNAP1 NISCH NIT1 NLN NLRX1 NOL4L NOL9 NOMO1 NPC1 NPEPPS NR1D1 NRDC NSD1 NUAK2 NUCKS1 NUP188 NUP210
NUP214 OS9 OSBP PABPC1 PALM2AKAP2 PAN3 PAPOLG PARP12 PAWR PCCB PCDH17 PCNX1 PDCD11 PDE7A PDHB PDS5A PDXK PGAM5 PGD PGRMC1 PGRMC2 PGS1 PHAX PHC3 PHKA1
PHKG2 PIAS2 PIGB PIM1 PKD1 PKN1 PKN2 PLEKHA5 PLEKHM2 PLOD1 PLOD3 PLP2 PLPP2 PLXND1 PNPLA2 PNPO POLR1A POLR2E POLR3C POU2F1 PPM1G PPME1 PPP1CB PPP1R12C PPP1R2
PPP2CB PPP2R5D PPP4R2 PREB PRKAR2A PRKCA PRKCE PRKDC PRPF8 PRPS2 PRRC2A PRTG PSMB1 PSMD1 PSMD5 PTBP1 PTCH2 PTDSS1 PTEN PTK7 PURB PYGO2 QARS1 RAB10 RAB21
RAB22A RAB28 RAB2A RAB3GAP1 RAB3GAP2 RAD23B RANBP9 RAP2C RASA2 RAVER1 RBBP6 RBFOX2 RBM22 RBM27 RBMS2 RCC2 RCOR1 RDH10 RECK REEP3 RETSAT RHOBTB3 RHPN2 RIC8A RIMOC1
RMC1 RNF10 RNF123 RNF213 RNF43 RNPEPL1 RNPS1 RPL13A RPL19 RPN2 RPS3 RPS6KC1 RSKR RSL1D1 RTCB RTF1 RTN3 RUSC1 SACK1H SAMD1 SAMD8 SAV1 SBK1 SCAI SCD
SCRIB SDC2 SDHA SDHC SELENBP1 SEPTIN9 SESN1 SETD1B SETDB1 SF3B1 SF3B2 SFT2D2 SH3BP5L SIK1 SIX4 SKI SKIL SLC17A5 SLC25A36 SLC25A38 SLC25A39 SLC29A2 SLC35B2 SLC35F5 SLC39A4
SLC39A9 SLC44A1 SLC44A2 SLC67A2 SLF2 SMARCA1 SMARCA5 SMARCC2 SMCR8 SMDT1 SMG1 SNRPB SNTB2 SNX19 SOCS7 SP1 SP3 SP4 SPPL3 SPTY2D1 SREK1 SRGAP1 SRRM2 SRSF1 SRSF2
SSH2 SSRP1 STK4 STXBP5 SUCLG1 SUPV3L1 SYNJ1 SZT2 TAF15 TAF4 TAF5 TATDN2 TBC1D20 TBC1D2B TBCD TCF25 TCP1 TCTN1 TDG TDP2 TES TET3 TGFBR1 TIAL1 TKT
TM2D2 TM7SF3 TMED10 TMED3 TMED7 TMED9 TMEM183A TNFRSF1A TNKS TNKS2 TNRC18 TOMM20 TOMM70 TOP2B TP53BP2 TPP2 TRIB1 TRIM28 TRIM8 TRMT112 TSC22D2 TSLIG3A TSLIG3B TSPYL2 TTYH3
TUBA1A TWF1 TXNDC5 UBE2J1 UBE2O UBE2W UBE3C UBN2 UBR3 UBR4 UBXN7 UGGT1 UNC119B UQCRB USP10 USP11 USP12 USP15 USP19 USP22 USP31 UTP18 UVSSA UXS1 VAPB
VAT1 VCP VCPIP1 VEZF1 VIRMA VMA12 VPS13D VPS35 WAC WDR19 WDR26 WDR6 WIPI2 WNK1 WTIP WWC1 YIF1A YIPF3 YIPF6 YME1L1 YOD1 YTHDC1 YTHDF2 YWHAG YWHAQ
ZBED6 ZBTB10 ZC3HAV1L ZCCHC2 ZCCHC3 ZDHHC17 ZDHHC23 ZFR ZNF264 ZNF275 ZNF281 ZNF282 ZNF451 ZNF827 ZNRF3 ZRANB1 ZZEF1

Targets supported by HITS-CLIP, RNA-Seq (33):
ABCF2-H2BK1, ADRA2A, ARMC5, ATP13A2, BMP2, DENND6A, DOHH, DTD2, F2R, FAM219A, FGFR4, FSTL4, GALNT11, GPR157, ITGA5, ITPRIPL2, KCNJ12, KLF2, LFNG, MFHAS1, PIK3R2, POC1B-GALNT4, PPT2, PRR22, RHOG,
RTL8B, SACK1B, SLC9A8, STAC2, TACSTD2, TAF13, TMEM184A, WNT9A

Targets supported by HITS-CLIP, RNA-Seq, pSILAC (6):
ADD1, AHCYL2, ALDH18A1, ANPEP, CUL4A, ELOVL1

Targets supported by HITS-CLIP, RNA-Seq, pSILAC, qCLASH (4):
CASK HEATR1 INTS5 UBE2S

microRNA: hsa-miR-16-5p
